receptor internalization
Homo sapiens, Harmonizome dataset GO Biological Process Annotations 2025

A receptor-mediated endocytosis process that results in the movement of receptors from the plasma membrane to the inside of the cell. The process begins when cell surface receptors are monoubiquitinated following ligand-induced activation. Receptors are subsequently taken up into endocytic vesicles from where they are either targeted to the lysosome or vacuole for degradation or recycled back to the plasma membrane. (Gene Ontology, GO_0031623)

Link: http://amigo.geneontology.org/amigo/term/GO:0031623
Set type: biological process
Association: gene-biological process associations from curated gene annotations
Measurement: association by literature curation

Genes (57):
ARRB1, CXCR1, MX1, SYK, C1D, CAV3, CXCR2, CLTC, GRB2, CD9, SNCA, NEDD4, DNM1, CD81, GHR, GRK2, GTF2H2, CALCRL, RALA, ACKR3, LDLRAP1, RAMP2, FCER1G, AP2M1, DNM2,
CEACAM1, RAB5A, TFRC, ITGB2, DRD3, CD36, CAV1, ITCH, GRK3, LILRB1, ADM, SCYL2, PICALM, RNF7, ARRB2, DNM3, LMBRD1, ARR3, CALCA, NEDD4L, ENTREP1, RAMP1, GRK4, SNX1, RAB31,
RALB, MX2, HGS, LILRB4, RAMP3, ITGB1, CXCL8
